Cell type: Hepatic stellate cell, Liver, Colorectal Cancer
Species: Homo sapiens
Database: CellMarker 2.0
Cell Ontology: CL:0000632
Papers: Tumor restriction by type I collagen opposes tumor-promoting effects of cancer-associated fibroblasts. The Journal of clinical investigation 2021 (PMID 33905375)
Tissue: Liver
Condition: Colorectal Cancer

Marker genes (5):
- FRZB (frizzled related protein): experiment (PMID 33905375)
- GEM (GTP binding protein overexpressed in skeletal muscle): experiment (PMID 33905375)
- LRAT (lecithin retinol acyltransferase): experiment (PMID 33905375)
- LUM (lumican): experiment (PMID 33905375)
- PDGFRB (platelet derived growth factor receptor beta): experiment (PMID 33905375)
